Granulomatous rosacea
Homo sapiens, Enrichr library Rare Diseases AutoRIF ARCHS4 Predictions

Set type: genes associated with a disease
Resource: https://amp.pharm.mssm.edu/geneshot/

Genes (200):
ZC3H12A, MAPKAPK2, SRC, IL4R, TCIRG1, PTAFR, MYO9B, ARHGEF11, HLA-A, STAB1, IRF5, RAPGEF1, NINJ1, CTSH, LILRB2, WDR81, FOSL2, ARRB2, ZNF710, TEP1, OGFR, SPHK1, GNAI2, LITAF, RELB,
MAN2B1, BCL3, TRAF1, AOAH, GAK, PFKFB3, IFNGR2, GAA, FLVCR2, LYN, NIPAL4, GMIP, C3AR1, RAB7B, MOB3C, CD274, FERMT3, CCR5, RAB20, TNFSF13, PIK3AP1, ADA2, CHMP4B, SIGLEC9, LRP10,
MVP, SLC2A6, EHBP1L1, SLC15A3, ARAP1, FCGRT, FURIN, CCRL2, CEBPB, MSC, SBNO2, STAT6, FCER1G, ARHGAP27, VASP, NPL, GRINA, TLR8, MX2, HCK, LAPTM5, TLR2, ELL, EFHD2, GPR84,
TNIP1, ACSL1, TPP1, PRKCD, PARP10, CD14, EMILIN2, IL1RN, GM2A, C5AR1, LACTB, TRIM25, SLC43A2, SOCS3, OSCAR, CTSB, NFKB2, AMPD3, CXCL16, THEMIS2, SPSB1, METRNL, TYROBP, UNC93B1, CCR1,
NUCB1, AP5B1, MAP2K3, CASP5, DHX58, NFKBIE, IL10RA, PIM3, TNFRSF1B, ADORA2A, TAP1, ABCD1, TNFRSF1A, SIRPA, SECTM1, HELZ2, LILRB1, CTSS, CYTH4, LGALS9, GRAMD1A, TNFRSF14, CREG1, LAMP1, CXCL3,
IER3, CD40, TBC1D2B, ICAM1, ANXA11, RNF19B, TBXAS1, LILRB3, SLAMF7, SOD2, NOD2, RXRA, SIGLEC1, C1QC, PIK3R5, FTL, CD4, PARP12, ELF4, CSF1R, NFKB1, CD68, MPEG1, SLC7A7, LILRB4,
PLEKHO1, C1QA, TOM1, MGAT1, KCNQ1, TICAM1, GBP2, SQOR, PLEKHM2, IFI30, TMBIM1, GRN, EHD1, CYBA, ARHGAP31, CYBB, TNFAIP2, APOBR, ITGAX, APOL6, AQP9, STXBP2, TYMP, PLAUR, PLEKHO2,
LAP3, RHOG, ADGRE2, NCF2, ARHGEF2, LCP2, PSAP, LILRB5, RPS6KA1, SH3BP1, CD163, STX11, SPI1, IRAK2, PPARD, IL13RA1, PILRA, PPP1R18, CTSZ, STK40, MMP19, SUSD6, TMEM127, HLA-DRB1, CTSD
